GO term: glycine transmembrane transporter activity
Species: Schizosaccharomyces pombe
Database: Gene Ontology annotations
Description: Enables the transfer of glycine from one side of a membrane to the other. Glycine is aminoethanoic acid.
Identifier: GO:0015187
Parent terms: is a neutral L-amino acid transmembrane transporter activity; is a carboxylic acid transmembrane transporter activity
Aspect: molecular function
Evidence codes: IBA biological aspect of ancestor; IEA electronic annotation

Genes annotated directly (2):
- hem25 (glycine transporter Hem25): enables, IEA; IBA
- ymc1 (transporter Ymc1): enables, IBA
